Disease: congenital hydrocephalus 3
Species: Danio rerio
Database: Alliance of Genome Resources disease annotations
Description: A congenital hydrocephalus that has material basis in homozygous mutation in the WDR81 gene on chromosome 17p13.
Identifier: DOID:0070684
Synonyms: Congenital Hydrocephalus 3, with Brain Anomalies; HYC3; HYDROCEPHALUS, NONSYNDROMIC, AUTOSOMAL RECESSIVE 3
Parent terms: is a autosomal recessive disease; is a congenital hydrocephalus
Evidence codes: IEA electronic annotation

Associated genes (1):
- wdr81 (WD repeat domain 81): implicated via orthology, IEA based on WDR81 (Hsa)
